Organism: Canis lupus familiaris
Source: Gene Ontology annotations
Aspect: molecular function
Evidence codes: IBA biological aspect of ancestor

Genes annotated directly (1):
- U2AF2 (U2 small nuclear RNA auxiliary factor 2): enables, IBA

Further genes annotated to more specific terms (12):
ATXN1, CIRBP, DAZAP1, DIS3L2, KHDRBS1, MSI1, MSI2, PABPC4, PATL1, PNPT1, RBM11, SSB

GO term: poly-pyrimidine tract binding
Binding to a stretch of pyrimidines (cytosine or uracil) in an RNA molecule.
Identifier: GO:0008187
Parent terms: is a single-stranded RNA binding
Child terms with annotated genes: poly(U) RNA binding (12)
